Organism: Mus musculus
Source: Mouse Genome Informatics, Mammalian Phenotype annotations of single-gene genotypes

Genes whose perturbation gives this phenotype (3):
- Fos (Fos proto-oncogene, AP-1 transcription factor subunit): Fos<tm1Wag>/Fos<tm1Wag> PMID:1465144
- Snx10 (sorting nexin 10): Snx10<em1Ael>/Snx10<em1Ael> PMID:32278070; Snx10<em2Ael>/Snx10<em2Ael> PMID:32278070
- Tnfrsf11a (tumor necrosis factor receptor superfamily, member 11a, NFKB activator): Tnfrsf11a<tm1Imx>/Tnfrsf11a<tm1Imx> PMID:10500098

Phenotype: tooth impaction
cessation of eruption of a tooth caused by a clinically or radiographically detectable physical barrier in the eruption path or by an ectopic position of the tooth; an impacted tooth is one that is unable to fully erupt in its proper location because it is blocked by tissue, bone or another tooth
Identifier: MP:0030505
Synonyms: dental impaction; impacted tooth
Parent terms: is a impaired tooth eruption
